Disease: retinoschisis
Species: Rattus norvegicus
Database: Alliance of Genome Resources disease annotations
Description: A vitreoretinal dystrophy characterized by splitting of the neuroretinal layers. It occurs in two forms: degenerative retinoschisis and X chromosome-linked juvenile retinoschisis.
Identifier: DOID:8465
Synonyms: degenerative retinoschisis; juvenile retinoschisis; retinoschises; RS
Parent terms: is a retinal degeneration
Child terms with annotated genes: X-linked juvenile retinoschisis 1 (1)
Evidence codes: IEA electronic annotation

Associated genes (2):
- Rs1 (retinoschisin 1): implicated via orthology, IEA based on RS1 (Hsa)
- Tyr (tyrosinase): implicated via orthology, IEA based on TYR (Hsa)
